Gene set: mcl1
Species: Homo sapiens
Database: Harmonizome dataset GeneRIF Biological Term Annotations
Description: myeloid cell leukemia 1. This gene encodes an anti-apoptotic protein, which is a member of the Bcl-2 family. Alternative splicing results in multiple transcript variants. The longest gene product (isoform 1) enhances cell survival by inhibiting apoptosis while the alternatively spliced shorter gene products (isoform 2 and isoform 3) promote apoptosis and are death-inducing. [provided by RefSeq, Oct 2010] (NCBI Entrez Gene Database, 4170)
Set type: biological term
Association: gene-biological term associations from literature-supported statements describing functions of genes
Measurement: association by literature curation

Genes (145):
BCL2L2, PMAIP1, ARRB1, TNFSF10, NR1H4, EGFR, CHEK1, MIR125A, PARP1, SPHK1, MIR26A1, ENDOG, YWHAB, IL7, BIRC5, ATG12, FLT3, XIAP, YWHAQ, BCL2L1, FBXW7, BAK1, MTOR, IL7R, CAV1,
TREM1, BRAF, MIR29C, JAK2, BIRC3, TNKS, IKZF1, CREB1, CDC20, MIR512-2, MIR149, EIF2AK3, LDHA, TNF, LGALS3, WBP1, FAS, CDKN1A, BAG3, GSK3B, SNCA, IL6, ATR, CFLAR, S1PR1,
BAD, MIR133B, GFER, PRKAA1, BBC3, MAPK1, IER3, PRKCD, VEGFA, CASP8, PIM1, TP53, PSMB8, MIR133A1, ABL1, PIN1, CDK9, FOS, ETS1, HMGB1, TNFRSF12A, BID, ATF6, NAA10, BIRC2,
STAT3, TLR2, CASP3, CCNB1, JUN, DEPDC1, KMT2A, CELF2, MIR512-1, MIR193A, CD44, BCL2L10, MAP2K4, TOMM70, FOXO4, EIF5A, MET, CSF2, RB1, NR3C1, GSK3A, PIK3CG, HUWE1, EIF2A, CDKN2A,
MIR106A, C1QBP, BCL2A1, BAX, ELK1, MAPK8, BCR, ALK, NRP1, MAP2K1, IL3, TPT1, MIR9-3, HIF1A, BCL2, MIR155, FOXO3, AKT1, KITLG, TNFRSF10B, SYK, CXCL12, MAPK14, HSPA5, MIR29A,
CDK1, MCL1, ELAVL1, MDM2, CASP9, FOXO1, MED19, APAF1, CD40, MAPK3, LYN, NFKB1, USP9X, MYC, BTRC, RELA, MIR204, MYCN, BCL2L11, SOCS3
